Organism: Homo sapiens
Source: Harmonizome dataset TISSUES Text-mining Tissue Protein Expression Evidence Scores
Set type: tissue
Association: protein-tissue associations from automated text-mining of biomedical literature
Measurement: association by text-mining

Genes (30):
MGAM, IGSF9, GCM2, ZBTB25, CHRM2, PRODH, MEGF6, CAND2, MBNL1, SLC26A2, CLIP1, DSE, TFG, UBR5, PPAN, RUNX1T1, LAP3, LBR, LAX1, GSR, SOD2, ACKR1, CAT, NPPB, GJB6,
TPH1, PHLPP1, TNFSF13B, PRTN3, DBH

Set: fine root
Primary roots usually <2 mm diameter that have the function of water and nutrient uptake. They are often heavily branched and support mycorrhizas. These roots may be short lived, but are replaced by the plant in an ongoing process of root 'turnover'. (BRENDA Tissue and Enzyme Source Ontology, BTO_0005194)
